Gene list: Lung V2 (HLCA)-ann Level 3-AT2
Species: Homo sapiens
Database: Enrichr library Azimuth 2023
Set type: marker genes of a cell type
Resource: https://azimuth.hubmapconsortium.org/

Genes (9):
- S100A14 (S100 calcium binding protein A14)
- SFTA2 (surfactant associated 2)
- SFTA3 (surfactant associated 3)
- SLC39A8 (solute carrier family 39 member 8)
- PEBP4 (phosphatidylethanolamine binding protein 4)
- SFTPD (surfactant protein D)
- SLC34A2 (solute carrier family 34 member 2)
- MUC1 (mucin 1, cell surface associated)
- CYB5A (cytochrome b5 type A)
